Organism: Mus musculus
Source: Gene Ontology annotations
Aspect: biological process
Evidence codes: IMP mutant phenotype

Genes annotated directly (1):
- E4f1 (E4F transcription factor 1): acts upstream of or within, IMP PMID:15226446

Further genes annotated to more specific terms (4):
- Ctnnb1 (catenin beta 1)
- Fzd3 (frizzled class receptor 3)
- Hes1 (hes family bHLH transcription factor 1)
- Pdgfb (platelet derived growth factor subunit B)

GO term: regulation of mitotic cell cycle, embryonic
Any process that modulates the frequency, rate or extent of replication and segregation of genetic material in the embryo.
Identifier: GO:0009794
Synonyms: embryonic mitotic cell cycle modulation; embryonic mitotic cell cycle regulation; modulation of embryonic mitotic cell cycle progression; regulation of embryonic mitotic cell cycle; regulation of embryonic mitotic cell cycle progression; regulation of progression through embryonic mitotic cell cycle
Parent terms: is a regulation of mitotic cell cycle
Regulates: regulates mitotic cell cycle, embryonic
Child terms with annotated genes: negative regulation of mitotic cell cycle, embryonic (2); positive regulation of mitotic cell cycle, embryonic (2)
